# reducing body myopathy 1A

Organism: Danio rerio
Source: Alliance of Genome Resources disease annotations
Evidence codes: IEA electronic annotation

A myopathy that is characterized by by the presence of intracytoplasmic inclusion bodies strongly stained by menadione-linked alpha-glycerophosphate dehydrogenase in the absence of substrate, alpha-glycerophosphate, with infantile or early childhood onset, and that has material basis in mutation in the FHL1 gene on chromosome Xq26.

Associated genes (2):
- fhl1a (four and a half LIM domains 1a): implicated via orthology, IEA based on FHL1 (Hsa)
- fhl1b (four and a half LIM domains 1b): implicated via orthology, IEA based on FHL1 (Hsa)

Identifier: DOID:0080090
Synonyms: RBMX1A; severe X-linked reducing body myopathy 1A with infantile or early childhood onset; severe X-linked reducing body myopathy, early-onset
Parent terms: is a X-linked dominant disease; is a Reducing Body Myopathies
